Gene group: Transcription elongation factor A like family (TCEAL)
Species: Homo sapiens
Database: HGNC gene groups
Identifier: HGNC group 1216

Members (9):
TCEAL5 TCEAL4 TCEAL3 TCEAL7 TCEAL9 TCEAL8 TCEAL2 TCEAL6 TCEAL1
